Organism: Bos taurus
Source: Gene Ontology annotations
Aspect: biological process
Evidence codes: IEA electronic annotation; ISS sequence or structural similarity

Genes annotated directly (2):
- DAXX (death domain associated protein): involved in, IEA
- HSF1 (heat shock transcription factor 1): involved in, ISS

GO term: cellular response to diamide
Any process that results in a change in state or activity of a cell (in terms of movement, secretion, enzyme production, gene expression, etc.) as a result of a diamide (N,N,N',N'-tetramethyldiazene-1,2-dicarboxamide) stimulus.
Identifier: GO:0072738
Synonyms: cellular response to N,N,N',N'-tetramethyldiazene-1,2-dicarboxamide
Parent terms: is a response to diamide; is a cellular response to nitrogen compound
